Congenital Hydrocephalus
Homo sapiens, DisGeNET, all sources

UMLS: C0020256
Class: Congenital Abnormality

Score 0.3 or more (8):
CCDC88C HYDIN WDR81 CCND2 THAS SIN3A IFT122 CRPPA

Score 0.1 to 0.3 (1):
L1CAM

Score below 0.1, mostly text-mined (30):
MPDZ, TRIM71, ADCYAP1, ADCYAP1R1, AQP1, BMP1, KLF6, DUSP2, EML1, FEN1, FOXC1, FOLR1, HTT, PRCP, RFX4, KDM6A, FZD3, PSMG1, AP1S2, CLDN10, SLC12A6, SLC12A7, NME7, DCDC2, PGPEP1,
ISLR2, SNX27, POMK, DELYQ11, GMNC
